GO term: sphingomyelin phosphodiesterase activator activity
Species: Homo sapiens
Database: Gene Ontology annotations
Description: Binds to and increases the activity of the enzyme sphingomyelin phosphodiesterase.
Identifier: GO:0016230
Synonyms: neutral sphingomyelinase activator
Parent terms: is a lipase activator activity
Aspect: molecular function
Evidence codes: IBA biological aspect of ancestor; IMP mutant phenotype

Genes annotated directly (2):
- NSMAF (neutral sphingomyelinase activation associated factor): enables, IBA
- STX4 (syntaxin 4): enables, IMP PMID:20956541
